# Pro-Longevity genes

Organism: Caenorhabditis elegans
Source: GenAge model organisms

Genes (283):
- 6418597: manipulation: lifespan decrease up to 25%
- aak-2: manipulation: lifespan increase and decrease
- aakb-1: manipulation: lifespan decrease
- aakb-2: manipulation: lifespan decrease
- aakg-2 (CBS domain-containing protein): manipulation: lifespan increase up to 47%
- abu-11: manipulation: lifespan increase up to 28%
- acs-20: manipulation: lifespan decrease up to 50%
- adr-1: manipulation: lifespan decrease up to 50%
- adr-2: manipulation: lifespan decrease up to 50%
- agmo-1 (Alkylglycerol monooxygenase): manipulation: lifespan decrease up to 30%
- aha-1: manipulation: lifespan decrease up to 10%
- ain-1: manipulation: lifespan decrease up to 10%
- aip-1: manipulation: lifespan decrease up to 50%
- alg-2: manipulation: lifespan decrease up to 24%
- alh-6: manipulation: lifespan increase and decrease
- apl-1: manipulation: lifespan increase up to 30%
- apy-1: manipulation: lifespan decrease
- argk-1: manipulation: lifespan increase up to 25%
- arl-8 (ADP-ribosylation factor-like protein 8B): manipulation: lifespan decrease
- arx-4: manipulation: lifespan decrease
- atg-3: manipulation: lifespan decrease
- atg-4.1: manipulation: lifespan decrease
- atg-4.2: manipulation: lifespan decrease
- atg-5: manipulation: lifespan decrease
- atg-9: manipulation: lifespan increase and decrease
- baf-1 (Barrier-to-autointegration factor 1): manipulation: lifespan decrease up to 28%
- bar-1: manipulation: lifespan decrease up to 45%
- bec-1: manipulation: lifespan decrease up to 40%
- bet-1: manipulation: lifespan decrease
- blmp-1: manipulation: lifespan decrease up to 20%
- bmk-1: manipulation: lifespan increase up to 25%
- bra-1: manipulation: lifespan decrease up to 25%
- bud-31: manipulation: lifespan decrease up to 26%
- bus-4: manipulation: lifespan decrease up to 10%
- bus-8B: manipulation: lifespan decrease up to 58%
- C14A4.9: manipulation: lifespan decrease up to 14%
- C26B9.3: manipulation: lifespan decrease up to 12%
- C29F9.2: manipulation: lifespan decrease up to 12%
- calu-1: manipulation: lifespan decrease
- cbp-3: manipulation: lifespan decrease
- cbs-1: manipulation: lifespan increase up to 50%
- ccnk-1: manipulation: lifespan decrease up to 20%
- ccr-4: manipulation: lifespan decrease up to 33%
- cdgs-1: manipulation: lifespan decrease up to 44%
- cdk-12: manipulation: lifespan decrease up to 22.20000076%
- cdk-7 (Cyclin-dependent kinase 7): manipulation: lifespan decrease
- ceh-10: manipulation: lifespan decrease up to 40%
- ceh-20: manipulation: lifespan decrease up to 12%
- ceh-23 (Homeobox protein ceh-23): manipulation: lifespan increase up to 25%
- ceh-37: manipulation: lifespan decrease up to 8%
- cel-1: manipulation: lifespan decrease up to 59%
- chc-1: manipulation: lifespan decrease up to 40%
- cit-1.2: manipulation: lifespan decrease
- cst-1: manipulation: lifespan increase and decrease
- cth-1: manipulation: lifespan decrease up to 15%
- cth-2: manipulation: lifespan decrease up to 25%
- cua-1: manipulation: lifespan decrease up to 12%
- cul-1: manipulation: lifespan decrease
- cup-4: manipulation: lifespan decrease up to 10%
- cyp-42A1: manipulation: lifespan decrease up to 39%
- D1069.3: manipulation: lifespan decrease
- daf-16: manipulation: lifespan decrease up to 45%
- daf-18: manipulation: lifespan increase and decrease
- daf-28 (uncharacterized protein): manipulation: lifespan increase up to 15%
- daf-5: manipulation: lifespan decrease up to 20%
- dagl-2: manipulation: lifespan increase up to 13%
- dcr-1 (Death-promoting deoxyribonuclease): manipulation: lifespan decrease
- dct-11: manipulation: lifespan decrease up to 10%
- dct-18: manipulation: lifespan decrease up to 8%
- dhs-21: manipulation: lifespan decrease
- din-1 (Daf-12-interacting protein 1): manipulation: lifespan decrease
- dis-3: manipulation: lifespan decrease up to 11%
- dlk-1: manipulation: lifespan decrease
- dnj-21: manipulation: lifespan decrease up to 10.5%
- dpy-27: manipulation: lifespan decrease up to 23.5%
- dve-1: manipulation: lifespan decrease up to 53%
- dxbp-1: manipulation: lifespan decrease up to 20%
- egl-27: manipulation: lifespan increase up to 17.89999962%
- elo-5: manipulation: lifespan decrease up to 45%
- eri-1: manipulation: lifespan decrease up to 43%
- ets-9: manipulation: lifespan decrease up to 23%
- exc-14: manipulation: lifespan decrease
- exo-3: manipulation: lifespan decrease up to 20%
- F33H2.8 (TPT domain-containing protein): manipulation: lifespan decrease up to 36%
- F37C4.4: manipulation: lifespan decrease
- F45G2.8: manipulation: lifespan decrease up to 7.900000095%
- F52C6.2: manipulation: lifespan decrease up to 19%
- F59B2.8: manipulation: lifespan decrease
- fat-7 (Delta(9)-fatty-acid desaturase fat-7): manipulation: lifespan decrease
- fbxa-121: manipulation: lifespan decrease
- fmo-2 (Flavin-containing monooxygenase): manipulation: lifespan increase up to 20%
- ftt-2: manipulation: lifespan increase and decrease
- gdi-1: manipulation: lifespan decrease
- gei-4: manipulation: lifespan decrease up to 27%
- glf-1: manipulation: lifespan decrease up to 49%
- goa-1 (Guanine nucleotide-binding protein G(o) subunit alpha): manipulation: lifespan decrease up to 33%
- gpa-10: manipulation: lifespan decrease up to 10%
- gpa-11: manipulation: lifespan increase up to 25%
- gpa-2: manipulation: lifespan increase and decrease
- gpa-3: manipulation: lifespan decrease up to 15%
- gsa-1: manipulation: lifespan decrease up to 84%
- gst-10: manipulation: lifespan increase and decrease
- gst-5: manipulation: lifespan decrease
- gtf-2F1: manipulation: lifespan decrease up to 28%
- hel-1 (Spliceosome RNA helicase DDX39B homolog): manipulation: lifespan decrease up to 9%
- him-6: manipulation: lifespan decrease
- his-71: manipulation: lifespan decrease up to 19%
- hlb-1: manipulation: lifespan decrease
- hlh-30: manipulation: lifespan increase up to 20%
- hpk-1: manipulation: lifespan decrease up to 37%
- hpo-31: manipulation: lifespan decrease up to 52%
- hsf-1: manipulation: lifespan increase and decrease
- hsp-12.6: manipulation: lifespan decrease up to 16%
- hsp-16.1: manipulation: lifespan increase and decrease
- hsp-16.48: manipulation: lifespan increase
- hsp-16.49: manipulation: lifespan increase and decrease
- hsp-4 (Endoplasmic reticulum chaperone BiP homolog;Heat shock 70 kDa protein D): manipulation: lifespan decrease
- hsp-6: manipulation: lifespan increase and decrease
- hyl-1: manipulation: lifespan decrease up to 10%
- ins-1: manipulation: lifespan increase up to 25%
- ints-1: manipulation: lifespan decrease up to 39%
- ire-1: manipulation: lifespan decrease up to 20%
- itr-1: manipulation: lifespan increase up to 53%
- jnk-1: manipulation: lifespan increase and decrease
- kat-1: manipulation: lifespan decrease up to 30%
- klf-1: manipulation: lifespan increase up to 15%
- klo-1: manipulation: lifespan decrease up to 15%
- klo-2: manipulation: lifespan decrease up to 15%
- kri-1: manipulation: lifespan decrease
- lagr-1: manipulation: lifespan decrease up to 10%
- lbp-4: manipulation: lifespan decrease
- lbp-8 (Fatty acid-binding protein homolog 8): manipulation: lifespan increase up to 30%
- lbp-9: manipulation: lifespan decrease
- ldb-1: manipulation: lifespan decrease
- lem-2: manipulation: lifespan decrease
- let-23 (Receptor tyrosine-protein kinase let-23;receptor protein-tyrosine kinase): manipulation: lifespan increase and decrease
- let-502: manipulation: lifespan decrease up to 30%
- let-522: manipulation: lifespan decrease up to 45%
- let-653: manipulation: lifespan decrease up to 13%
- let-765: manipulation: lifespan decrease up to 27%
- lgg-1 (Protein lgg-1): manipulation: lifespan decrease up to 43%
- lin-11: manipulation: lifespan decrease up to 9%
- lin-15B: manipulation: lifespan decrease up to 42%
- lin-23 (F-box domain-containing protein;F-box/WD repeat-containing protein lin-23): manipulation: lifespan decrease
- lin-3: manipulation: lifespan decrease
- lin-4: manipulation: lifespan 
- lin-40: manipulation: lifespan increase and decrease
- lin-65: manipulation: lifespan decrease up to 24%
- lipl-4: manipulation: lifespan increase up to 55%
- lmn-1: manipulation: lifespan decrease up to 12%
- lpr-5 (Lipocalin domain-containing protein): manipulation: lifespan decrease up to 16%
- lsm-7 (U6 snRNA-associated Sm-like protein LSm7): manipulation: lifespan decrease up to 24%
- lys-8: manipulation: lifespan decrease up to 29%
- M57.2: manipulation: lifespan decrease up to 20%
- mag-1: manipulation: lifespan decrease up to 15%
- mboa-1: manipulation: lifespan decrease up to 16%
- mdh-2: manipulation: lifespan decrease up to 10%
- mdt-15 (Mediator of RNA polymerase II transcription subunit 15): manipulation: lifespan decrease up to 34%
- mdt-26: manipulation: lifespan decrease
- mek-2: manipulation: lifespan decrease up to 10%
- mep-1: manipulation: lifespan decrease up to 8%
- met-2: manipulation: lifespan decrease up to 23%
- mev-1: manipulation: lifespan decrease
- mgrn-1: manipulation: lifespan decrease up to 10%
- mir-124: manipulation: lifespan increase up to 16%
- mir-238 (ncRNA): manipulation: lifespan decrease up to 19%
- mir-246: manipulation: lifespan decrease up to 10%
- mir-71: manipulation: lifespan decrease up to 48%
- mml-1: manipulation: lifespan decrease up to 10%
- mnk-1: manipulation: lifespan decrease
- mod-5: manipulation: lifespan decrease
- mpk-1: manipulation: lifespan decrease up to 16%
- mtm-3: manipulation: lifespan decrease
- mvk-1: manipulation: lifespan decrease up to 14%
- mxl-2: manipulation: lifespan decrease up to 7%
- ncbp-2: manipulation: lifespan decrease up to 24%
- nfi-1: manipulation: lifespan decrease
- nhr-119: manipulation: lifespan decrease up to 10%
- nhr-25: manipulation: lifespan decrease up to 8%
- nhr-49: manipulation: lifespan decrease up to 56%
- nhr-77: manipulation: lifespan decrease up to 7%
- nhr-8 (Nuclear hormone receptor family member nhr-8): manipulation: lifespan decrease up to 35%
- nlp-7: manipulation: lifespan decrease up to 10%
- nnt-1: manipulation: lifespan decrease up to 18%
- npp-2: manipulation: lifespan decrease up to 11%
- npp-3 (Nuclear Pore complex Protein): manipulation: lifespan decrease up to 14%
- nstp-3: manipulation: lifespan decrease up to 29%
- ntl-3: manipulation: lifespan decrease
- numr-1: manipulation: lifespan increase
- numr-2: manipulation: lifespan increase
- old-1: manipulation: lifespan increase up to 65%
- pals-22: manipulation: lifespan decrease
- par-5: manipulation: lifespan increase and decrease
- pash-1: manipulation: lifespan decrease up to 31%
- pat-10: manipulation: lifespan increase up to 30%
- pat-3: manipulation: lifespan decrease up to 28.10000038%
- pbs-5: manipulation: lifespan increase up to 25%
- pcf-11: manipulation: lifespan decrease up to 18.89999962%
- pch-2: manipulation: lifespan increase up to 22%
- pcm-1: manipulation: lifespan increase up to 30%
- pdp-1: manipulation: lifespan increase up to 17%
- pha-4 (Defective pharyngeal development protein 4): manipulation: lifespan decrease up to 13%
- phb-1: manipulation: lifespan decrease
- phb-2: manipulation: lifespan decrease
- pnc-1: manipulation: lifespan decrease
- pnk-1 (Pantothenate kinase;pantothenate kinase): manipulation: lifespan decrease
- pola-1: manipulation: lifespan decrease up to 22%
- prdx-2: manipulation: lifespan decrease
- prdx-3: manipulation: lifespan decrease
- ptr-23: manipulation: lifespan decrease up to 13%
- R12B2.6: manipulation: lifespan decrease up to 22%
- rab-5: manipulation: lifespan decrease up to 50%
- rab-7: manipulation: lifespan decrease up to 32%
- rbm-39: manipulation: lifespan decrease up to 9%
- rcq-5 (ATP-dependent DNA helicase): manipulation: lifespan decrease up to 37%
- rhi-1: manipulation: lifespan decrease
- rpn-11: manipulation: lifespan decrease up to 19.29999924%
- rpn-6.1: manipulation: lifespan decrease
- rpt-1: manipulation: lifespan decrease up to 28.39999962%
- rsr-2: manipulation: lifespan decrease
- sacm-1L: manipulation: lifespan decrease up to 25%
- sbds-1: manipulation: lifespan decrease
- sbt-1: manipulation: lifespan decrease
- scd-2: manipulation: lifespan decrease
- scl-1: manipulation: lifespan decrease
- scl-20: manipulation: lifespan decrease up to 18%
- ser-4: manipulation: lifespan decrease
- sesn-1: manipulation: lifespan increase and decrease
- set-6: manipulation: lifespan decrease up to 10%
- shc-1: manipulation: lifespan decrease up to 38%
- sip-1: manipulation: lifespan decrease up to 18%
- sir-2.1: manipulation: lifespan increase and decrease
- skn-1 (BZIP domain-containing protein;Protein skinhead-1): manipulation: lifespan increase and decrease
- skr-1: manipulation: lifespan decrease
- skr-2 (Skp1-related protein): manipulation: lifespan decrease
- smk-1: manipulation: lifespan decrease up to 21%
- smn-1: manipulation: lifespan decrease up to 26%
- snap-1: manipulation: lifespan decrease up to 39.90000153%
- snap-29: manipulation: lifespan decrease up to 48.59999847%
- SNCA: manipulation: lifespan increase up to 25%
- spl-1: manipulation: lifespan decrease up to 22%
- sptf-3: manipulation: lifespan decrease up to 24%
- sup-37: manipulation: lifespan decrease
- syd-2: manipulation: lifespan decrease
- T19B10.2: manipulation: lifespan decrease up to 34%
- tbc-7: manipulation: lifespan decrease
- tbp-1 (TATA-box-binding protein): manipulation: lifespan decrease up to 21%
- tcer-1: manipulation: lifespan increase up to 15%
- timm-17B.1: manipulation: lifespan decrease up to 7.699999809%
- timm-23: manipulation: lifespan decrease up to 7.400000095%
- tin-44: manipulation: lifespan decrease up to 11.10000038%
- tlf-1: manipulation: lifespan decrease up to 33%
- tom-1: manipulation: lifespan decrease up to 33%
- tomm-22 (Mitochondrial import receptor subunit TOM22 homolog): manipulation: lifespan decrease up to 14.5%
- top-1: manipulation: lifespan decrease up to 19%
- trpa-1: manipulation: lifespan increase up to 33.5%
- trx-1: manipulation: lifespan decrease
- ttx-1 (Homeobox protein ttx-1): manipulation: lifespan decrease up to 25%
- ttx-3: manipulation: lifespan decrease up to 10%
- ubc-13: manipulation: lifespan decrease
- ubh-1: manipulation: lifespan decrease
- ubh-3: manipulation: lifespan decrease
- ufd-1: manipulation: lifespan decrease up to 64%
- ulp-1: manipulation: lifespan decrease up to 22%
- unc-60: manipulation: lifespan decrease
- usp-48: manipulation: lifespan decrease
- usp-50: manipulation: lifespan decrease
- vab-1 (Ephrin receptor 1): manipulation: lifespan increase up to 20%
- vps-16: manipulation: lifespan decrease up to 21%
- vps-20: manipulation: lifespan decrease
- vps-22: manipulation: lifespan decrease up to 43%
- vps-24: manipulation: lifespan decrease up to 34%
- vps-33.1: manipulation: lifespan decrease up to 15%
- vps-36: manipulation: lifespan decrease up to 27%
- vps-37: manipulation: lifespan decrease up to 44%
- vrk-1: manipulation: lifespan decrease up to 36%
- wip-1: manipulation: lifespan decrease
- wwp-1: manipulation: lifespan increase and decrease
- Y46G5A.6: manipulation: lifespan decrease
- Y47G6A.18: manipulation: lifespan decrease
- Y77E11A.7: manipulation: lifespan decrease up to 24%
- zfh-2: manipulation: lifespan decrease up to 45%
- zfp-1: manipulation: lifespan decrease
